Organism: Homo sapiens
Source: miEAA, GO Annotations indirect mature

microRNAs (306):
hsa-let-7a-2-3p, hsa-let-7a-5p, hsa-let-7b-5p, hsa-let-7e-5p, hsa-let-7g-3p, hsa-let-7g-5p, hsa-miR-1-3p, hsa-miR-1-5p, hsa-miR-100-5p, hsa-miR-106a-3p, hsa-miR-106a-5p, hsa-miR-106b-5p, hsa-miR-10a-5p, hsa-miR-1179, hsa-miR-1183, hsa-miR-1200, hsa-miR-122-3p, hsa-miR-1226-3p, hsa-miR-1228-3p, hsa-miR-1231, hsa-miR-1236-3p, hsa-miR-1237-3p, hsa-miR-124-3p, hsa-miR-1247-3p, hsa-miR-1248,
hsa-miR-125a-3p, hsa-miR-125a-5p, hsa-miR-126-3p, hsa-miR-126-5p, hsa-miR-1281, hsa-miR-1285-3p, hsa-miR-129-5p, hsa-miR-1304-3p, hsa-miR-1307-3p, hsa-miR-137-3p, hsa-miR-138-5p, hsa-miR-141-5p, hsa-miR-142-3p, hsa-miR-143-3p, hsa-miR-145-5p, hsa-miR-146a-5p, hsa-miR-148a-3p, hsa-miR-148b-3p, hsa-miR-150-5p, hsa-miR-153-3p, hsa-miR-155-5p, hsa-miR-15a-5p, hsa-miR-16-5p, hsa-miR-17-5p, hsa-miR-181b-5p,
hsa-miR-181d-3p, hsa-miR-181d-5p, hsa-miR-182-5p, hsa-miR-186-3p, hsa-miR-18a-3p, hsa-miR-191-3p, hsa-miR-1911-3p, hsa-miR-1913, hsa-miR-192-5p, hsa-miR-193a-3p, hsa-miR-193b-3p, hsa-miR-196a-3p, hsa-miR-1976, hsa-miR-19b-3p, hsa-miR-200a-3p, hsa-miR-200c-5p, hsa-miR-204-5p, hsa-miR-205-5p, hsa-miR-20a-5p, hsa-miR-20b-5p, hsa-miR-21-5p, hsa-miR-212-5p, hsa-miR-214-3p, hsa-miR-214-5p, hsa-miR-215-5p,
hsa-miR-218-5p, hsa-miR-219a-1-3p, hsa-miR-22-3p, hsa-miR-221-3p, hsa-miR-224-5p, hsa-miR-23a-3p, hsa-miR-26b-5p, hsa-miR-301a-3p, hsa-miR-302a-3p, hsa-miR-302a-5p, hsa-miR-302b-3p, hsa-miR-302b-5p, hsa-miR-302c-3p, hsa-miR-302d-3p, hsa-miR-302d-5p, hsa-miR-302e, hsa-miR-3065-5p, hsa-miR-3074-5p, hsa-miR-30a-5p, hsa-miR-30b-5p, hsa-miR-30c-5p, hsa-miR-30d-5p, hsa-miR-30e-5p, hsa-miR-31-5p, hsa-miR-3120-5p,
hsa-miR-3140-5p, hsa-miR-3145-5p, hsa-miR-3152-3p, hsa-miR-3160-3p, hsa-miR-3174, hsa-miR-3177-5p, hsa-miR-3187-5p, hsa-miR-320a-3p, hsa-miR-323a-3p, hsa-miR-324-3p, hsa-miR-328-3p, hsa-miR-329-3p, hsa-miR-335-5p, hsa-miR-342-3p, hsa-miR-34a-5p, hsa-miR-3609, hsa-miR-362-3p, hsa-miR-3620-3p, hsa-miR-3661, hsa-miR-3664-5p, hsa-miR-3672, hsa-miR-3677-5p, hsa-miR-3680-3p, hsa-miR-371a-5p, hsa-miR-371b-5p,
hsa-miR-372-3p, hsa-miR-372-5p, hsa-miR-373-3p, hsa-miR-373-5p, hsa-miR-374c-3p, hsa-miR-375-3p, hsa-miR-377-3p, hsa-miR-378a-5p, hsa-miR-3908, hsa-miR-3934-5p, hsa-miR-3977, hsa-miR-3978, hsa-miR-4252, hsa-miR-4275, hsa-miR-4282, hsa-miR-4284, hsa-miR-4288, hsa-miR-4324, hsa-miR-4424, hsa-miR-4427, hsa-miR-4433b-3p, hsa-miR-4436a, hsa-miR-4438, hsa-miR-4460, hsa-miR-448,
hsa-miR-4485-5p, hsa-miR-4487, hsa-miR-4509, hsa-miR-450b-5p, hsa-miR-452-3p, hsa-miR-4522, hsa-miR-4524b-3p, hsa-miR-4539, hsa-miR-454-3p, hsa-miR-4633-5p, hsa-miR-4638-5p, hsa-miR-4640-5p, hsa-miR-4645-5p, hsa-miR-4668-5p, hsa-miR-4673, hsa-miR-4680-5p, hsa-miR-4682, hsa-miR-4691-5p, hsa-miR-4699-3p, hsa-miR-4707-3p, hsa-miR-4722-3p, hsa-miR-4726-5p, hsa-miR-4727-3p, hsa-miR-4731-5p, hsa-miR-4733-3p,
hsa-miR-4735-5p, hsa-miR-4742-5p, hsa-miR-4744, hsa-miR-4757-5p, hsa-miR-4768-5p, hsa-miR-4772-3p, hsa-miR-4775, hsa-miR-4778-3p, hsa-miR-4789-3p, hsa-miR-4793-5p, hsa-miR-4798-5p, hsa-miR-486-5p, hsa-miR-5000-3p, hsa-miR-500b-3p, hsa-miR-507, hsa-miR-5088-3p, hsa-miR-5089-5p, hsa-miR-512-3p, hsa-miR-5189-5p, hsa-miR-5193, hsa-miR-5196-3p, hsa-miR-519d-3p, hsa-miR-519d-5p, hsa-miR-520a-3p, hsa-miR-520b-3p,
hsa-miR-520c-3p, hsa-miR-520d-3p, hsa-miR-520e-3p, hsa-miR-520g-3p, hsa-miR-520h, hsa-miR-526b-3p, hsa-miR-532-5p, hsa-miR-544b, hsa-miR-548a-3p, hsa-miR-548ae-3p, hsa-miR-548ah-3p, hsa-miR-548ah-5p, hsa-miR-548aj-3p, hsa-miR-548am-3p, hsa-miR-548aq-3p, hsa-miR-548ar-3p, hsa-miR-548av-3p, hsa-miR-548az-3p, hsa-miR-548e-3p, hsa-miR-548f-3p, hsa-miR-548j-3p, hsa-miR-548u, hsa-miR-548x-3p, hsa-miR-550a-3p, hsa-miR-557,
hsa-miR-5571-5p, hsa-miR-558, hsa-miR-5589-5p, hsa-miR-571, hsa-miR-590-3p, hsa-miR-595, hsa-miR-6072, hsa-miR-612, hsa-miR-615-3p, hsa-miR-616-5p, hsa-miR-618, hsa-miR-619-5p, hsa-miR-631, hsa-miR-632, hsa-miR-640, hsa-miR-642a-3p, hsa-miR-642a-5p, hsa-miR-642b-3p, hsa-miR-648, hsa-miR-6504-3p, hsa-miR-6506-5p, hsa-miR-6508-3p, hsa-miR-6512-3p, hsa-miR-6514-3p, hsa-miR-6515-3p,
hsa-miR-652-3p, hsa-miR-660-3p, hsa-miR-661, hsa-miR-670-3p, hsa-miR-6720-5p, hsa-miR-6727-3p, hsa-miR-6741-3p, hsa-miR-6744-3p, hsa-miR-6747-3p, hsa-miR-6749-3p, hsa-miR-6753-5p, hsa-miR-6765-3p, hsa-miR-6778-3p, hsa-miR-6790-3p, hsa-miR-6791-3p, hsa-miR-6792-3p, hsa-miR-6798-5p, hsa-miR-6807-5p, hsa-miR-6809-5p, hsa-miR-6811-3p, hsa-miR-6817-3p, hsa-miR-6821-3p, hsa-miR-6829-3p, hsa-miR-6833-3p, hsa-miR-6849-3p,
hsa-miR-6853-5p, hsa-miR-6860, hsa-miR-6864-3p, hsa-miR-6868-3p, hsa-miR-6870-3p, hsa-miR-6873-3p, hsa-miR-6878-3p, hsa-miR-6881-3p, hsa-miR-6882-5p, hsa-miR-6888-3p, hsa-miR-6890-3p, hsa-miR-6891-3p, hsa-miR-7110-3p, hsa-miR-7151-3p, hsa-miR-7152-3p, hsa-miR-7152-5p, hsa-miR-7161-5p, hsa-miR-744-3p, hsa-miR-764, hsa-miR-767-5p, hsa-miR-7702, hsa-miR-8084, hsa-miR-8485, hsa-miR-873-3p, hsa-miR-877-3p,
hsa-miR-891b, hsa-miR-92a-3p, hsa-miR-93-5p, hsa-miR-939-3p, hsa-miR-98-5p, hsa-miR-99a-5p

microRNA set: positive regulation of monocyte chemotaxis (GO:0090026)
